# L-ascorbic acid binding

Organism: Candida dubliniensis CD36
Source: Gene Ontology annotations
Aspect: molecular function
Evidence codes: IEA electronic annotation

Binding to L-ascorbic acid, (2R)-2-[(1S)-1,2-dihydroxyethyl]-4-hydroxy-5-oxo-2,5-dihydrofuran-3-olate; L-ascorbic acid is vitamin C and has co-factor and anti-oxidant activities in many species.

Genes annotated directly (2):
- CD36_16110 (uncharacterized protein): enables, IEA
- OFD1 (oxidative DNA demethylase): enables, IEA

Identifier: GO:0031418
Synonyms: L-ascorbate binding; vitamin C binding
Parent terms: is a vitamin binding; is a carboxylic acid binding; is a monosaccharide binding; is a heterocyclic compound binding
